microRNA set: embryonic hemopoiesis
Species: Mus musculus
Database: miEAA, miRPathDB GO Biological process mature

microRNAs (11):
- mmu-miR-135a-5p
- mmu-miR-135b-5p
- mmu-miR-23a-3p
- mmu-miR-23b-3p
- mmu-miR-34c-5p
- mmu-miR-449a-5p
- mmu-miR-449b
- mmu-miR-449c-5p
- mmu-miR-511-5p
- mmu-miR-532-5p
- mmu-miR-582-5p
